Gene list: MP_INCREASED_SUSCEPTIBILITY_TO_WEIGHT_GAIN
Species: Mus musculus
Database: MSigDB 2026.2.Mm, Mammalian Phenotype Ontology
Description: greater increase in body weight over time when compared to the average increase in weight on the same diet, with equal energy (calorie) intake
Exact source: MP:0005455

Members (137):
- Lep (leptin)
- Sst (somatostatin)
- Dip2a (disco interacting protein 2 homolog A)
- Lcn2 (lipocalin 2)
- Otud3 (OTU domain containing 3)
- Adrb3 (adrenergic receptor, beta 3)
- Pik3c2g (phosphatidylinositol-4-phosphate 3-kinase catalytic subunit type 2 gamma)
- Tnf (tumor necrosis factor)
- Foxo1 (forkhead box O1)
- Prox1 (prospero homeobox 1)
- Becn2 (beclin 2)
- Fdx2 (ferredoxin 2)
- Wrn (Werner syndrome RecQ like helicase)
- Zmpste24 (zinc metallopeptidase, STE24)
- Lepr (leptin receptor)
- Tlr5 (toll-like receptor 5)
- Ccdc80 (coiled-coil domain containing 80)
- Ccl2 (C-C motif chemokine ligand 2)
- Drd3 (dopamine receptor D3)
- Ppara (peroxisome proliferator activated receptor alpha)
- Bdnf (brain derived neurotrophic factor)
- Gfral (GDNF family receptor alpha like)
- Pik3c2a (phosphatidylinositol-4-phosphate 3-kinase catalytic subunit type 2 alpha)
- Ank2 (ankyrin 2, brain)
- Nmur2 (neuromedin U receptor 2)
- Gpr101 (G protein-coupled receptor 101)
- Il1r1 (interleukin 1 receptor, type I)
- Fhip2b (FHF complex subunit HOOK interacting protein 2B)
- Mmp19 (matrix metallopeptidase 19)
- Mecp2 (methyl CpG binding protein 2)
- Prkab2 (protein kinase, AMP-activated, beta 2 non-catalytic subunit)
- Ldlr (low density lipoprotein receptor)
- C2cd5 (C2 calcium-dependent domain containing 5)
- Clspn (claspin)
- Fabp2 (fatty acid binding protein 2, intestinal)
- Pomc (pro-opiomelanocortin-alpha)
- Hdc (histidine decarboxylase)
- Ubb (ubiquitin B)
- Scg3 (secretogranin III)
- Npy5r (neuropeptide Y receptor Y5)
- Mc3r (melanocortin 3 receptor)
- Ppp1r3a (protein phosphatase 1, regulatory subunit 3A)
- Cbl (Cbl proto-oncogene)
- Npy6r (neuropeptide Y receptor Y6)
- Oma1 (OMA1 zinc metallopeptidase)
- Alms1 (ALMS1, centrosome and basal body associated)
- Cyp2c23 (cytochrome P450, family 2, subfamily c, polypeptide 23)
- Kdm3a (lysine (K)-specific demethylase 3A)
- Wdr13 (WD repeat domain 13)
- Pcsk1 (proprotein convertase subtilisin/kexin type 1)
- Gpbar1 (G protein-coupled bile acid receptor 1)
- Apoc3 (apolipoprotein C-III)
- Mir10b (microRNA 10b)
- Ddit3 (DNA-damage inducible transcript 3)
- Adipor1 (adiponectin receptor 1)
- Slc30a8 (solute carrier family 30 (zinc transporter), member 8)
- Ghrhr (growth hormone releasing hormone receptor)
- Dnmt3a (DNA methyltransferase 3A)
- Gt(ROSA)26Sor (gene trap ROSA 26, Philippe Soriano)
- Eepd1 (endonuclease/exonuclease/phosphatase family domain containing 1)
- Phb2 (prohibitin 2)
- Rapgef3 (Rap guanine nucleotide exchange factor (GEF) 3)
- Gpr26 (G protein-coupled receptor 26)
- Hrh3 (histamine receptor H3)
- Sim1 (single-minded family bHLH transcription factor 1)
- a (nonagouti)
- Ptgs2 (prostaglandin-endoperoxide synthase 2)
- Npffr2 (neuropeptide FF receptor 2)
- Ldah (lipid droplet associated hydrolase)
- Htr2c (5-hydroxytryptamine (serotonin) receptor 2C)
- Selenom (selenoprotein M)
- Ncor2 (nuclear receptor co-repressor 2)
- Sqstm1 (sequestosome 1)
- Tmem18 (transmembrane protein 18)
- Mrap2 (melanocortin 2 receptor accessory protein 2)
- Dync1h1 (dynein cytoplasmic 1 heavy chain 1)
- Fndc5 (fibronectin type III domain containing 5)
- Serpina3c (serine (or cysteine) peptidase inhibitor, clade A, member 3C)
- C1ql4 (complement component 1, q subcomponent-like 4)
- Aida (axin interactor, dorsalization associated)
- Osmr (oncostatin M receptor)
- Hmgcs2 (3-hydroxy-3-methylglutaryl-Coenzyme A synthase 2)
- Cpt1c (carnitine palmitoyltransferase 1c)
- Leap2 (liver-expressed antimicrobial peptide 2)
- Pnliprp1 (pancreatic lipase related protein 1)
- Alkbh7 (alkB homolog 7)
- Tub (TUB bipartite transcription factor)
- Prkag2 (protein kinase, AMP-activated, gamma 2 non-catalytic subunit)
- Bco1 (beta-carotene oxygenase 1)
- Sat1 (spermidine/spermine N1-acetyl transferase 1)
- Ffar4 (free fatty acid receptor 4)
- Adra1b (adrenergic receptor, alpha 1b)
- Prdx5 (peroxiredoxin 5)
- Bbs4 (Bardet-Biedl syndrome 4)
- Sln (sarcolipin)
- Npbwr1 (neuropeptides B/W receptor 1)
- Mc4r (melanocortin 4 receptor)
- Igf2bp2 (insulin-like growth factor 2 mRNA binding protein 2)
- Lta (lymphotoxin A)
- Ces1g (carboxylesterase 1G)
- Ppa1 (pyrophosphatase (inorganic) 1)
- Ccar2 (cell cycle activator and apoptosis regulator 2)
- Letmd1 (LETM1 domain containing 1)
- Zeb1 (zinc finger E-box binding homeobox 1)
- Zc3h4 (zinc finger CCCH-type containing 4)
- Prlhr (prolactin releasing hormone receptor)
- Cyp19a1 (cytochrome P450, family 19, subfamily a, polypeptide 1)
- Hdac4 (histone deacetylase 4)
- Celf4 (CUGBP, Elav-like family member 4)
- Ctf1 (cardiotrophin 1)
- Snap25 (synaptosomal-associated protein 25)
- Il18 (interleukin 18)
- Pon3 (paraoxonase 3)
- Apoe (apolipoprotein E)
- Nhlh2 (nescient helix loop helix 2)
- Fto (FTO alpha-ketoglutarate dependent dioxygenase)
- Clock (clock circadian regulator)
- Vcp (valosin containing protein)
- Trp53inp1 (transformation related protein 53 inducible nuclear protein 1)
- Adipoq (adiponectin, C1Q and collagen domain containing)
- Cyp4x1 (cytochrome P450, family 4, subfamily x, polypeptide 1)
- 2010003K11Rik (RIKEN cDNA 2010003K11 gene)
- Sirt3 (sirtuin 3)
- Pyy (peptide YY)
- Akr1b7 (aldo-keto reductase family 1, member B7)
- Ppargc1a (peroxisome proliferative activated receptor, gamma, coactivator 1 alpha)
- Atp5if1 (ATP synthase inhibitory factor subunit 1)
- Nlrp3 (NLR family, pyrin domain containing 3)
- Bbs12 (Bardet-Biedl syndrome 12)
- Cartpt (CART prepropeptide)
- Cspg4 (chondroitin sulfate proteoglycan 4)
- Nos3 (nitric oxide synthase 3, endothelial cell)
- Hcrt (hypocretin)
- Prlh (prolactin releasing hormone)
- Atxn2 (ataxin 2)
- Ntrk2 (neurotrophic tyrosine kinase, receptor, type 2)
- Mgat4a (mannoside acetylglucosaminyltransferase 4, isoenzyme A)
